GO term: 4-alpha-hydroxytetrahydrobiopterin dehydratase activity
Species: Gallus gallus
Database: Gene Ontology annotations
Description: Catalysis of the reaction: (6R)-6-(L-erythro-1,2-dihydroxypropyl)-5,6,7,8-tetrahydro-4a-hydroxypterin = (6R)-6-(L-erythro-1,2-dihydroxypropyl)-7,8-dihydro-6H-pterin + H2O.
Identifier: GO:0008124
Synonyms: 4a-hydroxytetrahydrobiopterin dehydratase activity; pterin-4-alpha-carbinolamine dehydratase activity; pterin-4a-carbinolamine dehydratase activity
Parent terms: is a hydro-lyase activity
Aspect: molecular function
Evidence codes: IEA electronic annotation; ISS sequence or structural similarity

Genes annotated directly (2):
- PCBD2 (pterin-4 alpha-carbinolamine dehydratase 2): enables, IEA
- PCBD1 (pterin-4 alpha-carbinolamine dehydratase 1): enables, IEA; ISS
